# hsa-miR-103a-3p (part 1 of 3)

Organism: Homo sapiens
Source: DIANA-TarBase v9

Targets supported by CLASH, HITS-CLIP, PAR-CLIP (2):
- RPN1 (ribophorin I)
- WDR75 (WD repeat domain 75)

Targets supported by CLASH, PAR-CLIP, qCLASH (1):
- ATP5F1B (ATP synthase F1 subunit beta)

Targets supported by Chimeric fragments (5):
GEMIN5, MT-CYB, NOL7, ST3GAL6, ZNF182

Targets supported by Chimeric fragments, HITS-CLIP (4):
HLTF, MTCH1, NAPG, ZNF146

Targets supported by Chimeric fragments, HITS-CLIP, Luciferase Reporter Assay, Microarrays, PAR-CLIP (1):
AGO1

Targets supported by Chimeric fragments, HITS-CLIP, Microarrays, PAR-CLIP, RNA-Seq (1):
TSLIG3A

Targets supported by Chimeric fragments, HITS-CLIP, PAR-CLIP (25):
F2RL1, LARP1, RPS14, KLHL15, RTL6, HELZ, FEM1C, ATF7IP, EN2, ERLIN1, SBNO1, ZHX1, ZNF148, SH3BP4, HACD3, SPOP, TGIF2, SNTB2, ZRANB1, TEF, ZCCHC3, TARDBP, CPEB3, RBM39, TMEM170A

Targets supported by Chimeric fragments, HITS-CLIP, PAR-CLIP, RIP-Seq, qCLASH (1):
- IER3IP1 (immediate early response 3 interacting protein 1)

Targets supported by Chimeric fragments, HITS-CLIP, PAR-CLIP, qCLASH (4):
ANKRD17 TUBA1B AGO2 RPLP1

Targets supported by Chimeric fragments, Microarrays, PAR-CLIP (1):
- RNF38 (ring finger protein 38)

Targets supported by Chimeric fragments, PAR-CLIP (6):
ATP13A3, KLHL27, MTNAP1, SERTAD2, SNRK, YLPM1

Targets supported by Chimeric fragments, PAR-CLIP, qCLASH (1):
MDM2

Targets supported by HITS-CLIP (3048):
CHST12, TBC1D17, FILIP1, MAN1C1, ERGIC2, ORMDL2, CES1, NRCAM, DGKG, LHFPL6, ADAM9, SLC2A10, FGD1, SOS1, CACNG8, PREB, SBNO2, ENSG00000124593, ECE1, FBLL1, HOXC13, SAMD12, ZC3H14, SLC35E4, VPS4B,
MTIF2, ESR1, CPT1B, SMIM30, SLC38A3, SEC23B, VDAC2, LRRC3B, SPRYD4, FBXW4, DYNLT5, PLXNB1, TOX4, KCNT2, SSR4, TMEM158, TRAF1, C6orf132, MAPK1IP1L, CHL1, ENSG00000228144, HDGFL3, ABCD4, SOD2, CCHCR1,
SLC46A1, SH3D19, NBR1, GABRA1, GPRC5B, CGRRF1, ESCO1, MED22, NSUN2, PNMA2, NLRP3, TRMT1L, FOXN3, PCDHGA9, GTF3A, UBXN4, ENSG00000259371, DNAJB1, GALNT16, KCTD3, ENSG00000290230, CCDC142, SCPEP1, ODR4, NCAM2,
PI4K2B, PPP1R3E, PHKA2, KCNJ9, BATF3, ZC3H7A, SMC6, ALDH1B1, ALDOB, GTF2I, DNLZ, BCR, ELP2, MYO15B, BCAS4, HCN2, GALNT6, SF3A3, FNIP2, DGKB, KLHL13, SDHAF4, TRMT2B, NCAN, RANBP2,
NUP43, TMCC2, MATN2, ERICH3, ZNF41, SYTL2, FAIM2, DHX35, SSTR4, CHGB, DMAP1, ARSD, TIGD1, EXOSC5, HTRA1, DPP4, NBEA, ZFAND2A, AP3M1, ZNF485, SPATC1L, SMOC1, TMEM126A, KLHL23, MRPS9,
ENSG00000248235, MLXIPL, GLRA2, ATP2A3, SLC36A4, PKNOX2, MYLK, CDK7, WDR70, NOVA2, SART3, TVP23A, SNTB1, RYR3, STON2, SLC15A4, POMGNT1, YEATS2, SLC24A2, MMRN1, KLHL7, FXR1, EML4, KPNA5, PTPN3,
PEX2, ZDHHC20, CELF4, PPP1R8, PGAP4, CYBRD1, PCDHAC2, CLIP3, PCDHGB7, AKTIP, RSRC2, MYBPC1, MIER2, MRPS5, CNDP1, RAB9A, GOLGA8A, QDPR, PLD5, RPP25L, DYNC1I1, USP28, EMILIN1, TMTC4, LPP,
GPR26, NPPC, CDC27, PCDHA13, ENSG00000288591, PLEKHH2, ENSG00000256349, PPWD1, SOWAHA, PELI1, COL3A1, ZNF768, C3AR1, ERBB4, HEATR6, SQOR, C4orf46, LY6H, SEMA6A, FMN2, FBN3, ASMTL, MXRA7, PTOV1, GK5,
ZRANB2, ACTR3B, MAGI1, ENSG00000285953, HEATR5A, TMEM50A, ATP6V0D1, EPOR, BANP, MLLT3, EFNB2, MMAA, ABCB7, STYXL2, TASL, ARMC7, TOX3, NALF1, KCNV1, CHST1, AGTPBP1, GET4, MYO5C, PBX2, TUBG1,
TMEM80, WDR44, MAPKAPK5, HOPX, CTPS2, B3GALNT2, TSPAN15, GAREM1, CACHD1, DHRS4, WNT3, KIAA0319, C1QB, TNXB, DUOX1, SRSF7, DENND6B, PGM2L1, CEP83, MBNL3, ENSG00000284946, PIWIL4, MAP1A, MLPH, FAM221A,
EPHX4, TBX4, PCDHA2, WRN, RNF13, PNPLA3, COPE, C2CD4C, EIF3J, CYP2J2, ADAMTS12, ENSG00000289694, LRP1B, PLAT, ATP11A, TTC39C, IRAK2, ANGPTL4, ENSG00000258529, PRSS12, SUSD1, FMNL3, KIF16B, SHC2, SFRP1,
CDKN2D, SORCS2, WDFY3, GRIN2C, ACY1, CSF1R, GTF2H1, CELF6, RAB9B, CCT5, KCND2, SEPHS2, PIP4K2B, ERMN, TMEM170B, CDK5R2, SGTB, BRWD3, ADAT1, S100PBP, ENSG00000271741, BMF, ZMYM6, NBPF1, CXCL16,
MRAS, SELENOP, PRKG1, SORBS2, ZMYND11, GALNT14, SRCIN1, CCSER2, COBL, PCDHGA10, PCOLCE, RALYL, KRIT1, PTPRZ1, RALGDS, SLC9A7, FUT9, ALDH6A1, QPCT, ENSG00000281938, GOLM2, CPLANE1, ETFA, MBD2, GNG4,
TMEM242, PCYT2, NOC3L, POLE4, DCLK1, ENSG00000286165, OSBPL8, NSL1, XRCC1, AP3S1, PPFIA4, ACSL6, CXCL12, H2BC4, SGCB, SHH, ANXA6, MICU3, CYP46A1, DUSP3, ZNF138, KPNA1, SCG3, NELL2, APC2,
HYAL2, MSH5, ADI1, ENSG00000288674, TTC39A, CHCHD7, SLC26A2, FGF14, ENSG00000268193, SEPTIN7, IFT57, XPO4, SNX30, HTR2A, GOLGA6L9, ARHGAP28, SQLE, SRC, TMEM125, KLHDC2, MRS2, ECEL1, USP37, HAUS7, DOP1A,
PCDH11X, CHMP4C, MSRB2, GRM5, PRMT8, ENSG00000258864, ABHD16A, PDE1B, NKX2-5, ENSG00000284969, DTD1, IGF2BP3, ARHGAP24, SLC24A3, FUZ, MEN1, RHOB, GABBR2, DDX60, ENSG00000285827, ENSG00000260729, MINDY2, BOD1L1, PLCB1, TMEM87B,
WIF1, FBXW11, LARGE1, CBX1, RAB22A, KCNJ4, CACNA1C, SLITRK5, CCDC85C, PTPRN2, ENSG00000268643, MFSD11, ZFC3H1, ANK2, RGS4, ARID4B, MROH5, ETS1, ENSG00000260342, SFMBT1, RPS10-NUDT3, ANGPTL2, MRPS23, SCN5A, CARF,
CLPP, FAHD2A, LRIG2, INO80B, RALGAPA1, SLC12A7, TMF1, LRRTM3, PLEKHO2, USP13, TDRP, ADCYAP1R1, NR6A1, LHFPL4, ITFG1, ENOX1, DNER, CLVS2, STEAP3, TAGLN3, MYOZ3, STAC2, GPX1, MTMR9, GGA2,
SLC43A2, EGFLAM, SERPINE1, LRSAM1, COG5, DHRS1, HIBCH, SOX5, PSMD12, GABRB1, CCSER1, DBR1, CACNB4, C6orf141, GRAMD2B, HIF1A, EIF2B1, AHCYL2, GLCCI1, ZFP28, BCL2A1, HPCA, GRAMD2A, INTS6L, MAN2B1,
SLC7A11, PCK1, TCF7L2, NEK4, RAB11FIP4, MED27, UCHL5, SLC29A4, TSPYL4, ENSG00000283761, GYG2, MARVELD2, ADAMTS3, CTNNA3, NBN, CD163, DTD2, RNF14, ARHGAP5, WAS, ELMO3, CRY1, CDYL2, RAD23A, ADO,
SMIM48, B9D2, TXNDC11, IFT22, ROBO2, LSM3, TRPC5, FOXO1, EIF2S3B, PTGDS, CCT2, PCDHA10, EPC2, FOXG1, LYRM4, NEDD4L, ENSG00000273167, CASTOR2, REC8, IKBKG, POF1B, MAPK8IP1, METTL1, PDE3A, VPS13A,
TMEM255A, FGF13, POTEM, PLEKHM3, AP5S1, A2M, ZNF436, CDKN1C, TMEM271, EIF2B2, NCOA4, CMC1, LOC128706666, MAPRE2, ATP8B3, TIPE2, OLIG2, KCNMA1, ANKRD65, MTMR14, GRIN2A, EYA4, MSH5-SAPCD1, MAOB, TRABD,
ASF1A, RAB40B, TXLNG, VAT1L, WDR89, PCDHGA5, ENSG00000264324, PNMA8C, SLC8A2, ENSG00000287856, IL34, GRM3, CEP170, FAAP100, ANKRD6, MYL12A, COL20A1, VASH2, KCND1, PTPN5, PREX1, NUP93, ERO1B, EMC8, CDK18,
TMT1B, SLC17A7, CCDC112, SCN8A, PLXNC1, FER, CLINT1, HSD3B7, TCERG1L, ENSG00000125695, CREB3L4, PCDHGB3, CAST, SORBS3, TTLL7, HDAC3, PTPRO, DMD, CHSY3, GPATCH11, ANKDD1A, STOML1, CBFA2T3, NMNAT2, SYNPO2,
KSR2, CDC16, TAF10, RAB8A, NIPSNAP3B, ORC3, DENND4A, ACTN2, PALS2, KANSL1L, PCDHA1, AIFM2, RPL7, KCTD16, SAP18, GPR158, VAV2, ITGAX, MNS1, IRAK3, CALHM2, BTG3, LRP4, KDR, KCTD9,
TMEM178A, ZNF70, MROH7-TTC4, ADARB1, ZNF676, EPN2, SYNPR, SLC37A1, TAFA4, AMPH, GUCY1A2, CBLN4, P2RX5-TAX1BP3, LGALSL, AGT, FRMPD3, RTCA, RRN3, YEATS4, XRN1, HMBOX1, BRINP3, DCLRE1C, SELENOM, TXNDC17,
MGP, PHF8, MAP3K10, SRRM4, FAM241A, ERG, GIPC1, ADGRL3, PALM, MIA2, STAU2, DSCAML1, CFAP410, ZNF367, TTC19, SUMF2, UTP14C, LRP2, VAPA, HSD17B7, BTBD6, BRD3, ZHX3, RPS6, RAPGEF4,
CYYR1, GLCE, THEM4, VIP, MED18, EHF, MYO16, QPRT, CDH2, RPL22L1, GRIK3, ARMC2, HADHB, SCRN3, ETV6, NHLRC1, ACSBG1, DPYSL4, HIVEP3, PHYHIPL, FNDC1, AK1, GALNT17, GSN, PCDHGC4,
NR1D1, ZNF792, SNURF, HSPA4L, ATP2B3, ACYP2, ZSWIM8, FBXO44, FOCAD, EPHB6, MAP3K7CL, PDS5A, DTX3, ABCC4, SLC25A4, IGFBP5, KCNJ12, NRXN2, FBLN2, DENR, WSCD1, CENPP, SLIT1, DBT, ZDHHC2,
RANBP6, CHID1, WSB1, LDLRAD4, SANBR, BMP7, SCN1A, TAF9B, DSCAM, C1orf56, HOXA5, DUS4L-BCAP29, SALL4, SIRAL2, CKLF, NOP56, PPM1H, AFDN, GLIS3, NFU1, IFT56, HMOX2, EMC2, KALRN, LRRTM2,
TRAPPC5, DAPK3, NKD1, ST8SIA6, TMEM59, VMP1, ZNF134, ZFAND6, CCDC97, TSTD2, DDX42, ZNF264, MN1, TRMT5, KLHL1, FRZB, MTX2, TUG1, DOCK10, SUSD2, SPHK1, RNF145, SPIN2A, HAS2, TRANK1,
ARL6IP5, AGK, TPR, ENSG00000288683, GNAO1, CXADR, IFI44L, FGD3, CTBS, GLUD2, SVIL, ACSS1, SLC12A2, GFRA1, SYN1, HERPUD2, LOX, MRPL52, EPB41L3, FDX1, PANK4, FOXC2, PAPOLG, KCNK12, DAAM2,
SLCO5A1, COL26A1, ACCS, ROCK2, TTLL1, ATG101, VRK3, ATP7A, AK6, ENSG00000273734, VPS16, LRRC32, TRIM36, NAGK, GDA, ESRRG, SDCCAG8, RABAC1, IL17RA, ANP32B, PCID2, C2CD2L, NUP37, CHDH, SLC7A14,
VPS50, KCNT1, GPC5, PCDHGC3, ZNF892, PCDHA3, ENPP1, PPT2-EGFL8, UBOX5, FUBP3, GAP43, PATJ, CELSR1, VASP, ENSG00000267001, TMEM184C, RHOBTB3, DPY19L3, RP2, HMGN2, BMPER, ZBTB8A, NAA35, TRMT61B, MOB3C,
ANKRD39, GDAP1L1, RANGRF, LOXL4, LARP7, CTDP1, TMCO6, RIMBP2, SLC32A1, ST6GALNAC2, TADA3, SV2B, GABRB3, ZSCAN22, SCFD1, RND1, TTC39B, ZBTB11, UBE3D, PLIN5, ENSG00000268361, KIRREL3, GMDS, PTGS2, TLCD5,
ACVR2A, SLC22A4, FOXO3B, FAM174A, MARK1, INTS12, RMND5B, TMEM209, PPP2R2C, PHYH, SLC16A7, FOLH1, CDH20, SLC6A1, ADAMTSL3, ABCB9, COLGALT2, RSPO2, PLXNA4, GHR, CRYM, FOXP1, ARPC1A, RANBP17, ETAA1,
BBS1, UST, ENSG00000258461, REG3A, LANCL2, RMND1, MTMR10, THRB, SP5, CNOT2, PROSER3, PSD2, SPTSSA, UBR2, PSMD14, TUT7, TMEM179, NBEAL1, LIG3, MBD4, INA, DBNL, IFT27, NYAP2, ZNF25,
SLC1A1, ZBTB14, SNCA, QTGAL, SLC12A4, CARD10, NUFIP1, MTM1, ELAC2, CEMIP, POLR3G, GPM6B, FOXO3, CAB39L, SERTAD4, KCNAB1, MRPS18C, ADAMTS19, BIRC3, KIFAP3, PTGES3L-AARSD1, PTPRR, ART3, MECOM, HNRNPUL2,
PPP1R16B, PYCARD, ELP6, TSPAN9, UTRN, RMDN1, CACNA1E, LAMA2, GTF3C3, SYT2, PCDHB14, ENSG00000283765, MOSPD1, ACER2, BICDL1, ABHD14A, DDX50, GCLM, KCNH8, NSG2, SCNM1, GPX7, PDGFC, MEGF10, RAP1GDS1,
MYOM2, KIAA0586, MYORG, OR2M4, IL24, ENSG00000267228, NTHL1, ASDURF, BHLHE40, COMMD2, C4A, RIN1, RFX1, CNOT6L, FAIM, DIS3L, ECD, SMC1B, GALNT9, GJA5, RGMA, QTMAN, MRPS18A, PCDHGA12, SERPINB9,
SCML2, PGAP1, SUGT1, DCTN3, DACH1, PMPCB, URI1, LAMTOR2, H3C2, SCHIP1, ENSG00000256566, CKMT2, AIG1, DNAJC17, CSNK1G1, DHRS4L2, ACBD6, ENSG00000273217, GPR22, ENPP2, ATP13A2, ENSG00000289517, HEBP1, GREB1, ARMCX3,
NFKBIE, WWOX, EFCAB7, VWA5A, PTX3, FAM124B, RNF128, KCNS1, LAMP5, HABP4, ARHGAP20, PDCD4, MVP, PPFIBP2, ENSG00000288698, CCDC184, KCNC1, RCAN1, RNF10, PORCN, PYGM, PCDH17, ENSG00000261915, PPP3CA, ARPC1B,
DUOX2, ASTN2, GLT1D1, TMEM164, LRRC73, COXFA4, KANK2, ROR1, ADGRA1, HNRNPC, PIK3CG, PPM1J, TENM1, VAMP5, TAC3, ATP5MF-PTCD1, FAM107A, PIK3R4, ADH1B, NUCB2, RFC1, AOX1, POSTN, MAN2A1, PPP1R21,
COX10, ENSG00000281593, PPP4R4, ENSG00000261611, ELMO1, TARBP1, CEL, NELFA, UBE2V2, AMOT, SRSF5, PSMA5, AHSG, OTUD6B, KLHL8, CLIP4, ZMYM5, MLH1, ABAT, ARL2-SNX15, DARS1, PCDHGA11, SEC14L2, ITIH5, ARMC6,
ELK1, CARD19, AKAP6, RPL21, KLK2, MTMR7, ALG9, ENSG00000285982, VSTM2L, NIBAN1, SLC6A17, TLE5, ENSG00000284776, SPECC1L-ADORA2A, GAS7, BAD, MEIS1, ENSG00000282034, SRP9, HERC6, CADM4, CCDC137, CFAP298, CCDC171, RPAP3,
APBB2, NDRG4, HECW2, SLC25A45, SAMD4A, ADAMTS4, COMTD1, PEX1, ARID5A, FAM135B, ENSG00000261832, RBM15, ITSN2, LOC122455342, MSL2, DTNA, NDUFA5, TYW5, AGA, PSMC5, NUDT4B, LMOD2, NFKBIZ, KDM6A, PDLIM3,
ENSG00000255835, MOG, CHMP4A, SIGLEC10, PTPRM, SLC11A1, PDE10A, WDR5B, CDHR1, DOCK9, ENSG00000288699, FSTL3, SELENOF, MICU2, CACNB1, RASAL1, KCNA3, RFX3, BCL11B, WIPI2, CEP43, RIOX1, GSDME, CDH6, LRCH2,
SERTAD3, EXOC6B, CHRDL1, HHEX, MSRB3, LINGO2, ERAP1, CACNA1H, EIF4A2, SRXN1, FAHD2B, CNKSR2, TCP11L2, GRIA1, SLC7A8, ACTR3, LCLAT1, RBMS1, TMEM248, STC1, MON2, DENND5A, SOX11, RETREG1, ENSG00000260537,
VSTM2A, HACE1, TOP3A, DTX4, MYL12B, ACO1, NAALAD2, ECE2, ZNF358, ADAMTS16, ITGA2B, TRAM1, SCAPER, ENSG00000263620, NPHP3-ACAD11, ABCD2, ENSG00000288640, EDNRB, ZNF654, OSCP1, GP1BB, S100A2, CD53, BPHL, ENOPH1,
NEIL2, ENSG00000286239, ENSG00000269242, IDNK, KCNF1, APMAP, COL16A1, CYP2R1, HMBS, VAMP4, IBA57, LRP11, PTPRD, PPFIA2, AMFR, ENSG00000289724, PPP1R1B, GPR85, PLPPR1, STUM, ANKH, C8orf82, HDAC6, CTC1, TRERF1,
NRXN3, ZC3H6, ACTL6B, ZFYVE9, PDE7B, CDC20, INTS8, S100A5, FOLR1, ANKS1B, H6PD, DCHS1, CSRNP3, ABCB1, ADCY2, PACRGL, UBASH3B, LCA5, SLC2A8, SLC27A2, CAMK1D, RIOK2, REG3G, ADGRB2, ENSG00000287725,
APBA1, LANCL3, PARVB, NRAP, CTSF, MAP3K1, SORCS1, CAMK1G, KDM4C, MAGEL2, TP53, UBE2W, TSPAN13, RNF181, TMEM91, CLMP, CAND2, TRAPPC2, TSHZ2, PRICKLE2, DNAAF9, ABHD13, RGS7BP, NOP14, CEP70,
GPR135, PPP1R9A, REPS2, KIAA1549L, PDE1A, TIMM23, PI4KA, SRRM3, ENSG00000285585, DYNC2I1, KRT222, AKAP5, YBX1, PIP4P2, TOP3B, TMEM134, PCDHGC5, CST6, WDR91, ENSG00000273398, DENND2C, IRS4, WDR83, RCN3, NHS,
LPAR2, NGEF, DHX32, ENSG00000266302, HNRNPA1L2, RNF24, PWWP3B, SLC6A15, SH3GL2, TM2D3, SEC24D, ACTR1A, LEPR, OSBPL11, TDP1, SOX3, SPMIP6, ZBTB42, LRRN3, PAFAH2, HDAC9, SEZ6, H2AC25, ASB2, CREG2,
NOS1, NME7, RAPGEF6, ANKRD26, FAM50B, ENSG00000285816, RGS12, RASGRF2, FBXO38, SCG5, DOK5, MAGI3, TCF4, ZNF385D, GRM2, CORO2A, PRXL2A, ENSG00000272916, PLA2R1, COG7, LTB4R2, NTRK2, RPUSD1, TNFRSF1B, TYSND1,
CADM2, DLL4, TMEM229B, CCDC85A, GPC4, XKR6, ANXA5, PCDHB4, FAM219A, SERPINB6, ATM, GNL1, AURKAIP1, CFAP91, SIX1, ZBTB16, RAB3C, ANO4, TMC6, SPAAR, CTSO, PTPN12, ENSG00000269403, CABYR, FAH,
LIMCH1, TLN2, ENSG00000259529, PGBD5, CUL2, CTHRC1, PACSIN1, SYNJ2BP-COX16, ENSG00000264058, KCNS2, CBLC, ST6GALNAC5, GAD1, ZYG11B, ZNF483, SLC12A5, ERP44, GMPPA, PCDH8, ME3, KPNA3, CAMK2N1, MAML3, MYO7A, CYBB,
FAM131A, MALT1, CCDC92B, ZNF580, R3HDM1, IPCEF1, DNAJC1, SNRPN, ENSG00000257921, PCDH18, LRRN2, ARMCX5, PNPO, TMEM192, MYO9A, SLC35B4, EEF1AKMT2, COQ6, ELFN1, YJU2B, MEIS2, TMEM144, AMIGO3, HARS2, ZNF548,
MAGEE1, CST3, PWP1, DLG2, PHF20L1, SEC22A, DLL3, CIRSR, TAX1BP3, CLPB, MARS2, SPG7, TDRD1, TGFA, INPP5J, TFAP2E, TMEM243, DIRAS1, GPR37L1, GLYCTK, CCDC92, MCF2L2, HIBADH, USP2, EIF4E3,
IRX5, TAFA1, MBLAC2, PCDH20, VTCN1, SLC13A5, PHTF2, ABCA6, CP, RASSF4, SEMA4F, RXRG, TSNAX, TPP2, PHLDB2, COX7A2, RLF, SERINC1, COG3, SORT1, SMCHD1, UTP18, KLHL29, GALNT10, CNTNAP5,
LYPD6, EIF2B4, TOLLIP, ETS2, GFM1, PIWIL2, ENSG00000267179, RIT2, GOLM1, COPRS, PEPD, NSMCE2, ASB13, KCNQ5, CGNL1, ZEB2, ENSG00000285641, EXOC6, HECTD2, ENSG00000288550, NRK, ABCE1, MRPL50, SLC25A15, PRR5L,
IPMK, NLRC4, GYPC, AGBL5, TM6SF1, COMMD5, PKNOX1, LYN, ABCA5, ORC2, HMCN1, KAT14, CMTR1, PLTP, TFIP11, MRPL15, DNAJC15, SRP54, COL5A2, TEAD4, BIN1, KLHL12, PDGFRA, INSR, NT5DC3,
ERC2, CLPTM1, ZG16B, MMP1, FAM171B, ZNF181, TNR, ZDHHC22, RBBP4, GPN1, ADH6, KCTD21, PITPNB, MSRA, SLC5A10, YTHDF1, ENSG00000266953, TMEM132E, PJA1, MUC6, ENSG00000288637, FLT1, NCBP1, COMT, HNRNPA1L3,
JAZF1, GRHL1, COL4A1, GLRX2, LRRC4B, MCMBP, CLDN1, FRRS1L, PRUNE2, MAP3K8, PIH1D1, SCOC, VEGFC, ZNF331, IDH3G, IP6K3, SPTBN4, TRPM4, NPB, MAP6, THAP7, LMOD3, TMOD3, NEGR1, LOC128092250,
DUSP22, PCDHGA7, UBE2V1, NCK1, TMOD1, TAB3, FBXL17, CSF3, PGR, SERGEF, ABCA4, NALCN, CASD1, CSNK2B, MAEA, AASDHPPT, ENSG00000289027, ZBTB4, TRAPPC13, INO80B-WBP1, ENSG00000214265, OXSR1, H2BC14, ST18, RCC2,
MSH3, GPR12, ENSG00000269711, ENSG00000285991, SLC25A23, HTATSF1, KLF12, PIANP, FRY, RHBDL1, TXNDC16, OSBPL6, USH1C, SVEP1, DPYSL3, GPRASP2, ENSG00000284461, TP53BP1, MMP19, FLYWCH1, PCDHGA1, PCDHGA2, CPLX3, ID3, ASXL3,
PDE1C, BTD, LY86, CPSF3, CISD1, ABLIM3, FAM220A, SELENOT, POLR3B, DDX19B, ZNF777, CAPN3, TF, PRPF38B, TMEM115, DOCK3, OSBPL9, TLL2, TSPYL5, ACAA2, CYSLTR2, TTC13, WNT7A, ISL1, SLC1A3,
ZNF382, LPCAT2, FBXO46, DORIP1, IER5, ENTREP2, MTA3, RUFY3, PYCR1, BORCS5, NECAP2, TMEM120A, CACNA1D, PIGY, MAP3K6, PDZD2, POU6F2, TRPM2, SS18, STAMBP, GEMIN2, USP30, HPS3, ADAMTS1, P3H3,
HSPA14, GRM8, TBC1D32, STK4, H2BC6, ZNF862, ETFB, SLC6A11, NRIP2, KIAA1191, RIMKLA, USP32, CCDC68, NUDT16L1, LRRTM1, ENSG00000284626, TKTL1, SLC12A8, ZBTB24, NIPA1, ENSG00000285779, PTPN11, MAPKBP1, SLC4A10, TNFRSF11A,
SMIM38, KLHL32, CNTN3, MTURN, EVL, PAAF1, PKIA, LMTK3, MMACHC, GDF1, NFE2L2, KIAA2013, XXYLT1, PAK5, CNOT4, P2RX2, GUF1, EXOSC4, DOCK4, PTPN18, NT5C2, GSS, AASDH, RBFOX1, EIF2A,
MMP2, SLC25A1, PLP1, PSMC1, SYT9, KIAA0408, DOK6, ACAT2, COL24A1, CCNY, TTBK1, CABLES2, SLC1A6, MUL1, SLCO1A2, DHX58, NRN1, CTDNEP1, FEZ1, C1orf116, RAI14, SHTN1, MATK, FAHD1, C1orf50,
PARP4, ANKRD34B, EIF1, NAPB, RIMS1, PRMT7, PIK3CA, MAML2, PGM3, ENSG00000271949, PNN, ARHGAP26, ENSG00000289653, NCOA7, BTAF1, UBLCP1, ENSG00000258465, ENTPD6, PUS7L, CHTF18, CNR1, ENSG00000285901, FMO2, CRISPLD2, CTNNA2,
PRPF40A, ENSG00000203546, CD200, CADPS2, MAP2, WNT9A, GNPDA2, FERRY3, SLC33A1, IGFBP6, PCDHA6, SRFBP1, IGF1, TMC7, COPG2, DTNB, ENSG00000266997, MAPT, SRSF3, SDR39U1, TMC2, ENSG00000285932, PTCHD1, CAPRIN2, OBSL1,
NUDT12, MPC2, ARL4A, SLC4A1AP, PHB2, TRHDE, DIRAS3, TBC1D2B, SF3B6, H4C9, FAT3, HSPA1A, ZNF704, DHX36, RNF20, HTR1A, BCAR1, TSPAN2, AKIP1, MTUS1, NPTX1, SEMA4C, FBXO11, DOC2B, EIF3H,
TMEM14A, SLK, PPM1F, SMAD1, TMEM196, TBC1D30, C22orf39, BAZ1A, NUAK2, SATB1, GDPGP1, NR4A3, ADGRB3, LOC128031836, LOC128092246, LIMD2, DNAJC2, OSBPL5, ING2, SRPX, ENSG00000250264, PRRT2, ZNF503, BRK1, STRIP2,
DLGAP1, H4C6, NDRG3, EMC4, AMN1, VDR, MARCHF1, CLASP2, LRATD2, EPHA7, DCX, VSIG10L, TMEM62, NUP35, ATMIN, TRAPPC11, GLI3, TTC21B, PARVA, CSMD2, ZNF251, H2AJ, TMEM47, DHTKD1, CNDP2,
ATG2B, SALL2, HNRNPUL2-BSCL2, ENSG00000248751, HIP1, TBC1D19, ZNF891, SLC35G2, PCDHA7, SFRP5, TVP23B, FSD1L, EPHB4, GTF2F2, PRLR, ACTR10, RAB32, UGDH, RET, ENSG00000284820, GPC6, NUDCD3, PIN1, DISP3, PPP1CC,
ARHGAP21, CLCN6, AP3M2, PBRM1, MYSM1, RBM34, MYH6, ANKRD36, NF2, LMBRD2, OXTR, ENSG00000254553, ENSG00000289791, CERS5, GPR137C, BRD10, AGPAT4, RBMS3, ATRNL1, KCNMB4, USP7, MAP3K3, INAFM2, JAKMIP3, SYP,
NUDT16, JOSD2, INTS10, MYL4, NABP1, CAMK4, ENSG00000285130, TGFB1I1, ZSCAN20, SHC3, IDS, AMZ2, ZDBF2, SGIP1, ANKRD29, GPR4, MAP3K4, AACS, MGST3, TYRO3, RNF139, ZNF438, MATR3, TIRAP, SPATA20,
GSG1L, GPHN, IPO11, ZNF763, SUCLG2, ZFAT, FOXQ1, PAIP1, PCDHGA4, PLA2G6, EDEM1, NEDD1, ACSL1, MOBP, ENSG00000284341, DYNC2H1, PCDHGB1, TRAPPC9, RRAD, CERS1, ASPSCR1, LRCH1, SULF1, PRKCQ, CEP89,
SLC25A14, GRK3, CRLS1, UXS1, TMEM121B, RASD1, MXI1, MRO, FN3K, NECAB1, CDH13, SLC43A3, MLH3, PPP1CB, MPC1, PFKP, CCK, ENSG00000269547, VPS11, EPS15, ANKRD12, RIN2, PRDM6, IKBKE, CDH8,
SECISBP2, DUSP19, RTN1, CNTF, STXBP5L, COG1, FAM107B, ANKRD13A, SLTM, GFPT2, SCN3B, CRYL1, ANAPC7, LMO4, INTS9, EXTL1, MICAL2, ALDH4A1, SLC9D1, PARD3B, XYLT1, ZCCHC12, CNTN5, BCAS1, SEMA5A,
STRBP, BMP6, GET1-SH3BGR, TBL2, MECR, FBXO32, NGDN, WDR11, OGDHL, RIOK1, NRG3, ST8SIA3, GSC, ANTXR2, SNX6, GABPA, APLP1, EDA, CST1, WDR31, TMEM132B, UNC80, APOB, NSMCE1, THEMIS,
EFL1, ZNF333, ENSG00000255439, SH3BGRL2, RTN2, ZKSCAN8, CENPT, MBOAT7, PCDHGA6, ABCA10, H2BC12, CAMKV, RARB, BSDC1, LTN1, ANK1, SLC2A6, RND2, TPTEP2-CSNK1E, GGACT, YY1AP1, POLR2I, FAAH, ICAM5, ZIC4,
ADAM22, CHRNA2, TET2, SERPINI1, MAP3K5, TIPARP, DGKI, DLX1, CEP104, GRID1, PDCD6, PRKACB, CRELD1, ARAP2, DLG4, PDZRN3, FZD1, HBP1, ENSG00000280893, KMT5A, PLPPR4, GPKOW, TM4SF18, MYCBP, TLCD3A,
MSH4, PAPSS1, MAGED2, NWD1, PHF24, MPND, MAP7, IFT54, SGK1, JAK2, RGS19, ADA2, DNAJA2, COG2, TFR2, WDPCP, SPEF2, VLDLR, ZFP91-CNTF, DNHD1, ZFYVE28, PINK1, LRRC4, ENSG00000283189, ANKHD1,
SLC5A11, WASF1, NOL11, INTS11, TSEN34, DDX1, CUL3, SEMA4D, AP1S2, GLRA1, TC2N, PHKG2, TLCD4, RNF214, ENSG00000285837, GMPR2, ANO3, MCC, PLBD1, KCNN3, GNPTAB, ANGPT2, MAMDC2, STYK1, ACTA2,
SLC7A3, FZD4, EEF1AKMT4-ECE2, AP5M1, SPOCK3, GC, PLCL1, INSIG2, RHOBTB1, FAM204A, BACH2, ACTR6, FBLN7, SYT13, ATP6V0C, METRNL, RTKN, PNP, ASAP1, SLC22A17, MRPS7, ENSG00000286192, ZMYM4, BOK, PTPRE,
AAAS, AC132217.2, ENSG00000131152, SH3BP1, NAIF1, NSMAF, HEXA, GET1, SERPINA3, TMEM143, USP12, TPRG1L, LRRC75A, CYP4V2, PDLIM2, MRPL22, SEC63, SLC35B3, SPOPL, MPPE1, NR2F1, KRT10, ZNF606, ATXN7, INPP4A,
SPG11, PCDHGA8, SAP130, UBAC1, SERTM1, LRRC49, RIC3, MPDZ, RASL11B, SMARCC1, BBS4, PCDHGB5, PCDHA8, ENSG00000276418, HPCAL4, STRN, RRAGB, PCIF1, SEPT5-GP1BB, ST3GAL4, DDX18, NAT9, ENSG00000259522, PRELP, NGF,
STX17, ASTN1, ZBED3, HNRNPM, DRC4, PCDHGB2, FGGY, AARSD1, TRABD2B, LDLRAP1, DDX49, EPHX3, RNF112, FBXL5, TEX14, KIAA0513, SBF2, LAPTM5, GKAP1, NFRKB, KCNC2, LNX1, PSIP1, PDE4DIP, PNPT1,
ZCCHC24, ADCK1, KNOP1, NANOS1, ROBO1, ARHGEF37, TP63, PGLS, ENSG00000241489, RTN4IP1, NEK10, BRAF, ZBTB9, KNG1, AP2A2, FYCO1, ARVCF, ENSG00000290318, CUL5, EFEMP1, SLC37A2, SCRN2, ECM1, ADAM17, OLFM1,
SLC36A1, NOD2, SIAE, FAM186B, KIAA1586, ELAPOR2, RALA, VASH1, REEP1, ECI2, NPRL3, SLC4A4, ENSG00000250349, CTNND2, ASB5, EIF2AK3, DAAM1, SPAG9, EME2, MMAB, ENSG00000159239, BEX2, LENG8, TLK2, TRMT1,
CHGA, CCDC88A, OR2M3, TTC4, C3orf70, PLCXD3, PLEKHG1, FAM229B, SFXN1, MINDY3, PCDHA4, UGGT2, BMP8B, TBC1D10A, ACER3, LONRF2, SPRY2, BLTP3B, ZCCHC10, DISP2, MAD1L1, MIER1, SUCO, PRR7, POU3F2,
GPR37, C2orf80, DUSP26, GALK1, ZNF140, ENSG00000258539, ABCD1, CPAP, PEX5L, PRKCE, SLC9A8, HIVEP2, SRP19, TTC9C, ZFYVE21, UNK, GRIA3, PPP4R3B, COG4, GFAP, PRRX1, SEMA3B, GALK2, RNF152, LRRK2,
TBC1D12, HACL1, DLG1, DKK3, KBTBD7, PTPN13, ORMDL1, NKRF, GPRASP1, CIBAR1, WNT3A, AGTR1, DLGAP3, MCTS1, BLOC1S5-TXNDC5, NLK, NRF1, RGS16, MMP16, ST6GALNAC6-1, N4BP3, KIF3A, SNX10, DIP2C, PECAM1,
AMACR, UNC45B, CERCAM, RGL1, CCDC144A, COL12A1, TBC1D1, FIG4, PRIMA1, TJP1, CRHR2, MID2, DSTN, STARD13, MED12L, CD14, HECA, ASPG, RYR2, PTAFR, GRM7, RNF228, SULT4A1, SHPRH, PBX1,
ALDH16A1, STAT5B, SNX13, SLC6A7, PCDHGB6, TRAPPC14, HCFC2, WRAP53, ZMAT4, LRFN5, OR1J2, KAT2B, CNTN1, CNTN4, ENSG00000258790, FAM13B, KIAA1958, TST, EGFL8, FBXO6, ENSG00000267561, MFSD6, GYG1, P2RX5, FAR2,
HHATL, SYS1-DBNDD2, TBX1, PTP4A1, LIN7C, DLC1, CSRNP2, FAM8A1, OTOGL, CDH1, WWC2, CINP, RAD51D, ARHGEF1, CEP85L, ENSG00000286001, KLF9, SLC45A1, SHISA7, CSRP1, OR6J1, STEEP1, ADGRD1, CTU2, CDC14A,
TM9SF4, TMTC2, RB1CC1, SNAPC3, ZDHHC14, ZPR1, DZIP1, NPAS2, PPP4R3A, SLITRK2, ADAMTS9, SLC16A9, CBR4, CAMK2A, OR2L13, TAF1B, ANAPC4, CREBL2, RIMS2, AFF2, FHOD3, COL19A1, NIF3L1, SOSTDC1, SEPSECS,
ABCG4, SSBP2, MAP2K4, EEFSEC, SLC46A2, GRIA4, TENM3, ADPRH, C1QL3, PCCB, SYT16, GABRA2, HOOK3, NAF1, H4C16, CHURC1-FNTB, OPALIN, HEATR5B, HOMER1, GHDC, FAM241B, PPP2R3A, XPOT, FAM114A1, SOX9,
SENP6, ASAP2, WDR1, CDH11, PRKCI, SYNDIG1, PARD3, CNTN2, EML5, FAXC, DAGLA, MOSPD3, KIF2A, AFAP1L2, ANXA1, RRP8, SP4, PLOD2, HPSE, HSPA1L, ENSG00000285238, CALB2, CEP290, RNF115, BHLHE41,
PRRC2B, ERICH1, STX12, AARS2, ELAVL3, MFAP1, SDSL, ATP6V0A2, USP20, ENSG00000285245, GNAI3, GPAT3, NRTN, MAPK10, SYT11, RABEP1, TFF2, PCDH19, SNX14, EXOC2, PGM5, PDCL3, ZNF284, PARL, PRNP,
CPQ, MYCN, TBC1D2, RAPGEF2, NR5A2, TNFRSF10D, TIMM17B, CCDC186, FNTB, YIPF1, BCAN, CRYZL1, FYB1, ENSG00000259164, CPLX2, NDUFB6, RUSC2, LARP6, COX15, COL8A1, PAMR1, HOMEZ, TDRD3, PIGG, PEG3,
SLPI, TTLL5, EPHB2, PAXIP1, PLD5P1, PAQR6, HRH2, ENSG00000288721, STMN2, CENATAC, ATP2B2, CHRM5, SLC34A1, MAP6D1, SLC4A3, ADAMTS15, PTPRN, CRBN, MAPK14, LYRM9, NR2E1, NR1H2, TP53INP2, RPL32, PTPRB,
CNOT7, SESTD1, NLGN4Y, AK5, HNF4A, RORB, HARS1, KLHL20, PRKCB, RALGPS2, MON1A, RILPL2, ZNF555, ACTRT3, PAQR8, PCDHAC1, MB21D2, RGPD5, BEX1, HCN1, PCDHGB4, CLTCL1, TMEM63A, TSC2, EIF2B3,
TMEM268, OLA1, RBM27-POU4F3, NELL1, OTUD3, CAVIN3, PIK3C3, ESAM, GPR155, PLK3, ZBTB46, PIEZO2, DDX60L, PARP3, APPBP2, BCLAF3, NT5C1A, GLT8D2, B4GALT2, GFRA2, HS6ST2, GAR1, EML2, CHCHD6, NKAIN2,
DCAF10, RRAGA, ZNF512B, CPNE5, DZIP3, DOP1B, PPL, THSD8, CPSF1, REXO2, TMEM65, CCDC66, GLRB, ENSG00000257390, NUB1, NBAS, FAM219B, TTR, ENSG00000273259, DLG3, TXNDC15, VAMP1, SMARCA2, SENP3-EIF4A1, SIGLEC15,
ZNF84, ZNF608, SENP7, SLC2A4, NBEAL2, ZNF266, THOC7, COP1, KCNK10, NEMF, OLFM2, MCF2, MYBBP1A, CHAD, RCAN2, DNM1, HDAC7, ATP5MGL, MAPK3, RBKS, NEK7, VAMP7, FAABTP, TNFSF13B, FMNL2,
ADRA2A, ADGRB1, USP53, ENSG00000289685, DPYD, DUSP18, ATN1, AMER2, FSTL4, GABRB2, MTOR, HSCB, DALRD3, RING1, ARK2C, C3orf80, KDM3B, GAB1, GRB10, ENSG00000288520, PRICKLE1, WHRN, NIFK, ADARB2, HPX,
PCCA, NAPEPLD, DCAF6, NXT1, SASH1, DVL2, GABRE, NLGN3, SEZ6L, FBXO31, GOLPH3, SPRYD3, TNFRSF13C, NKAPD1, PRPF18, ENSG00000256500, FGD4, USP9Y, RHBDL3, AGL, GRID2IP, RPS6KB2, SENP2, CNTNAP4, EPS8,
STX3, PPP3CC, DRD1, HSPE1-MOB4, PKP4, IGSF21, KIF13B, C1QC, MTHFD2L, PIGZ, MACO1, PROM1, SUV39H2, EGR3, ENSG00000286235, FKBP7, DHRS3, NTRK3, FBP1, ATP1A2, ANOS1, ATAD1, DPP10, CHST11, MIER3,
NADK2, POLR2B, RPL5, ARHGAP11A-SCG5, CDK14, THUMPD3, UFL1, CLU, VPS33B, C21orf91, UBAP2, RPUSD4, KLHL26, CDK9, FXYD6, MVK, C8orf44-SGK3, TRPV2, ICAM2, IRAG1, YME1L1, PRELID3B, COQ3, ZFPL1, LMO7,
OTUB2, SLC35E3, UXT, DNAJC27, H3-5, SLC9B2, TBCE, SMIM10L3, ZNF461, PYGO2, TRIB2, C3orf52, TRMT44, GJB1, WDR73, TOPORS, ATF3, COL5A1, SLC23A2, RASAL2, MARK2, MED8, TXNL1, CDK5RAP3, PTGR2,
PJA2, KLHL3, SLC4A11, ACRBP, TAF12, PRMT9, IGSF9B, PIK3IP1, PARP6, OBSCN, ITSN1, WDTC1, PYCR3, TIMP3, SRSF8, EEF1A1, EZH2, UNC79, SIRAL1, ENSG00000261582, LOXL3, EDRF1, NMNAT1, SCN1B, ITGB1BP1,
TMEM131L, PCDHGA3, CEP68, TMEM163, RUNDC3B, CERK, DGLUCY, ZNRF1, INS-IGF2, ENSG00000289503, ARHGAP18, INHBB, CPNE6, EPHA3, HSPA13, ASAP3, ZNF804A, DDX28, PLD1, NEXMIF, SIM1, BBS2, ENSG00000290315, ENTREP1, ENSG00000249240,
ACAP2, GNG3, RIMS4, PIGK, ENSG00000289695, PRKCG, GNL3, PCSK2, UTP23, RAI2, SCG2, PRAF2, C17orf113, SFI1, DNMT3B, JTB, ACTA1, TGS1, CSF3R, C1QL2, RBM14-RBM4, BCAR3, CHLSN, UBXN10, SLC6A14,
ENSG00000272822, PCNX4, ENSG00000272410, ENSG00000283321, CARMIL2, SNCB, NFASC, ZFAND5, SLC10A7, ACVR1C, PIK3R3, SLC35A5, DYM, PROKR2, PDZD11, DPY19L4, MERTK, ENSG00000258653, RILPL1, AFP, CD44, DNAJC25, OAS2, PLXNA3, ISCA2,
NDUFAF7, OPRK1, THADA, PLPPR5, NOS2, KCNA4, NUP107, RPGR, EPN3, TRAK1, CCBE1, CSRP3, CCKBR, CEBPD, TRAPPC2B, PHB1, NNAT, INTS2, NGLY1, KAZN, RANBP3L, APPL1, NRXN1, HSPA2, IFI6,
MARCKSL1, CBLB, AHI1, POLD1, ENSG00000287694, SUOX, CORO1A, SKP2, MYOM1, UNC13C, CYFIP2, CNTFR, MTX1, TACR1, ENSG00000197991, FCHO2, CABLES1, PDGFRB, FSD1, ULK2, USP8, SNAP91, UBL7, RAB6B, TRIM23,
STAM2, ATP8A1, TAF11, RNF5, SIGLEC9, ZC3H11A, CYLD, SLC44A5, SRGAP3, NCALD, GSKIP, PHTF1, KCNQ3, ZFYVE27, FAM181A, C3, TMEM14C, CDS2, CUX2, DES, ADCYAP1, DNAJC13, KIF5C, STK3, CKLF-CMTM1,
NYNRIN, POMP, KBTBD11-OT1, ABCF2-H2BK1, FAM124A, CD24, FUBP1, VWF, ZFR, GRIA2, TIMCC, PLIN2, DDX51, SPRYD7, HECW1, ENSG00000289701, RHEB, APOO, GJB6, ENSG00000255330, ARSJ, TARS3, TRIM8

Targets supported by HITS-CLIP, Luciferase Reporter Assay, Microarrays, PAR-CLIP (1):
- DICER1 (dicer 1, ribonuclease III)

Targets supported by HITS-CLIP, Luciferase Reporter Assay, PAR-CLIP (3):
- SNCG (synuclein gamma)
- CREB1 (cAMP responsive element binding protein 1)
- CCNE1 (cyclin E1)

Targets supported by HITS-CLIP, Luciferase Reporter Assay, Western Blot, qPCR (3):
- KLF4 (KLF transcription factor 4)
- PTEN (phosphatase and tensin homolog)
- DAPK1 (death associated protein kinase 1)

Targets supported by HITS-CLIP, Microarrays (131):
STARD8, PARP2, UNC5C, PARPBP, LIN7A, EPHA6, SLITRK6, NCAM1, CDIN1, MIF4GD, MCTP1, EXO5, PCLO, MTHFD1, TOX, TSPAN8, CD36, SCN3A, EME1, ECT2, PPP1R13B, EPHA5, C5orf34, FAAP24, SLC25A40,
BORA, KIF11, CDH10, SFXN2, CXXC5, ITM2A, TSPAN7, COL14A1, DNA2, C5, CKAP2L, ESPL1, LRRCC1, FOXP2, FHIP1A, KIF18A, SYBU, PLD2, KDM4D, SLAIN1, RAPGEF5, INVS, CENPW, SCARA3, FGFR2,
DCAF16, LRRC4C, THSD7A, GUCY1B1, RFWD3, HLF, ERCC6L, PPP2R3C, WDR17, CENPM, PDE3B, BRIP1, ZNF551, ACBD7, ANK3, SLITRK3, NPTXR, B3GAT1, H2BC7, NDFIP2, ATPSCKMT, PPIP5K1, VWDE, RXRA, MPP7,
MASTL, CEP15, CYP4X1, POLQ, BARD1, SPRY3, NRP1, PPP6R2, MSH2, ALAD, CACNA2D1, TRPC4, DEPTOR, SRR, COBLL1, SGMS2, GOLPH3L, CENPU, FAM111A, RADX, RTKN2, CDCA7L, UBE2D4, TYMS, CDH18,
CCNE2, SCLT1, ZWILCH, HMMR, EPHA4, CENPK, SLF1, NRGN, TSPAN5, DPYSL2, NUP85, MYEF2, HIGD1A, CENPN, EFNA5, CENPF, ALDH1A1, CEP41, TADA2A, ASPA, PKP2, NOVA1, CHRM3, SEMA3E, DBF4B,
TMEM237, STAC, CDK5RAP2, GABRG2, ZBED8, DSCC1
